Malignant Tumor Of Small Intestine
Homo sapiens, Harmonizome dataset DisGeNET Gene-Disease Associations

Link: https://www.disgenet.org/browser/0/1/0/C0153425
Set type: disease
Association: gene-disease associations curated from genetic association studies
Measurement: genetic association by data aggregation from genome-wide association and other genetic association studies

Genes (11):
FGFR2, OLFM4, KLK2, PDCD1, CDO1, MRC1, FBXO11, UGT1A1, MSH6, MSH2, RET
